Gene set: belt
Species: Homo sapiens
Database: Harmonizome dataset GeneRIF Biological Term Annotations
Set type: biological term
Association: gene-biological term associations from literature-supported statements describing functions of genes
Measurement: association by literature curation

Genes (7):
- CGB5 (chorionic gonadotropin subunit beta 5)
- APOA1 (apolipoprotein A1)
- CDH1 (cadherin 1)
- TJP1 (tight junction protein 1)
- CCKAR (cholecystokinin A receptor)
- DRD4 (dopamine receptor D4)
- PLEKHA7 (pleckstrin homology domain containing A7)
